Organism: Mus musculus
Source: miEAA, miRPathDB GO Molecular function mature

microRNAs (8):
- mmu-miR-125b-2-3p
- mmu-miR-148a-3p
- mmu-miR-148b-3p
- mmu-miR-152-3p
- mmu-miR-1960
- mmu-miR-201-5p
- mmu-miR-27a-5p
- mmu-miR-675-3p

microRNA set: glycosaminoglycan binding
